Cohen syndrome
Xenopus tropicalis, Alliance of Genome Resources disease annotations

A syndrome characterized by facial dysmorphism, microcephaly, truncal obesity, impaired intellectual development, progressive retinopathy, and intermittent congenital neutropenia that has material basis in homozygous or compound heterozygous mutation in the VPS13B gene on chromosome 8q22.2.

Identifier: DOID:0111590
Synonyms: CHS1; COH; COH1; hypotonia, obesity, and prominent incisors; Norio syndrome; obesity-hypotonia syndrome
Parent terms: is a autosomal recessive disease; is a intellectual disability; is a microcephaly; is a myopia; is a syndrome; is a Muscle Hypotonia; is a Developmental Disabilities; is a obesity
Evidence codes: IEA electronic annotation

Associated genes (3):
- vps13a (vacuolar protein sorting 13 homolog A): implicated via orthology, IEA based on VPS13 (Sce)
- vps13b (vacuolar protein sorting 13 homolog B): implicated via orthology, IEA based on VPS13B (Hsa), Vps13b (Mmu)
- vps13c (vacuolar protein sorting 13 homolog C): implicated via orthology, IEA based on VPS13 (Sce)
